Organism: Gallus gallus
Source: Gene Ontology annotations
Aspect: molecular function
Evidence codes: IEA electronic annotation

Genes annotated directly (2):
- METTL3 (methyltransferase like 3): enables, IEA
- PCIF1 (PDX1 C-terminal inhibiting factor 1): enables, IEA

GO term: mRNA (2'-O-methyladenosine-N6-)-methyltransferase activity
Catalysis of the reaction: S-adenosyl-L-methionine + m(7)G(5')pppAm = S-adenosyl-L-homocysteine + m(7)G(5')pppm(6)Am.
Identifier: GO:0016422
Parent terms: is a mRNA methyltransferase activity
